Organism: Bos taurus
Source: Gene Ontology annotations
Aspect: biological process
Evidence codes: IEA electronic annotation

Genes annotated directly (1):
- APPL2 (adaptor protein, phosphotyrosine interacting with PH domain and leucine zipper 2): involved in, IEA

GO term: positive regulation of macropinocytosis
Any process that activates or increases the frequency, rate or extent of macropinocytosis.
Identifier: GO:1905303
Synonyms: up regulation of macropinocytosis; up-regulation of macropinocytosis; upregulation of macropinocytosis
Parent terms: is a positive regulation of pinocytosis; is a regulation of macropinocytosis
Regulates: positively regulates macropinocytosis
